Organism: Homo sapiens
Source: Gene Ontology annotations
Aspect: biological process
Evidence codes: IDA direct assay; TAS traceable author statement

Genes annotated directly (1):
- F12 (coagulation factor XII): involved in, IDA PMID:18725990; IDA PMID:6793628; TAS

Further genes annotated to more specific terms (2):
- HPSE (heparanase)
- KLKB1 (kallikrein B1)

GO term: plasma kallikrein-kinin cascade
A series of reactions that takes place outside the cell occurring in response to tissue damage and initiated within blood plasma by the action of activated Factor XII (Hageman Factor) on prekallikrein to convert it to plasma kallikrein, and the subsequent reaction of plasma kallikrein with high molecular weight kininogen. The ultimate product of the plasma kallikrein-kinin cascade is bradykinin, an agent known to induce smooth muscle contraction, vasoconstriction, and increased vascular permeability.
Identifier: GO:0002353
Parent terms: is a kinin cascade
Child terms with annotated genes: Factor XII activation (3)
